Transcription factor: E2F4 (E2F transcription factor 4)
Species: Homo sapiens
Database: ChEA3 tissue library, prostate
Content: genes co-expressed with the factor in samples of this tissue

Co-expressed genes (300):
RIOX1, GPS2, GAPDHS, PPP1R9B, PLA2G15, SULT1A2, BAHD1, ABHD16A, KCNE5, PYY2, VPS11, ST6GALNAC6, KRT8P47, KRT18P4, AC010642.2, RP11-392E22.5, CHST4, ALPP, ULK4P1, PCBP2, AC023908.1, HOXB4, ULK4P3, RP11-145E5.5, AC093724.2,
GOLGA2P2Y, FIGNL2, FAM86KP, RP11-403F21.4, AC073135.8, CICP6, ATG101, RPSAP41, RP11-697N18.3, RP11-81A22.5, FAM86FP, UBE2Q2P16, RP11-23J9.7, NINJ2, RP11-123K3.4, RP11-64D22.5, RP11-77K12.5, DMBT1, NEURL4, RP4-614O4.11, CICP4, TRIOBP, RP11-844P9.2, RP11-215A19.2, RP11-795F19.5,
AC010547.9, AC055876.1, RP11-403P17.5, SIGLEC22P, AP002884.2, MRPS31P4, CSH2, RP11-104G3.2, NRN1L, TMEM256-PLSCR3, WFIKKN2, PFN1P3, AP000304.12, RP13-33H18.1, AC025263.3, CTD-2547E10.6, PPP1R2P1, FADD, GLUD1P6, LIAT1, ALPI, SAA2-SAA4, CSH1, EEF1DP2, RP11-15B24.3,
RP1-172N19.1, IGKJ2, REG3A, XX-FW81066F1.2, RP11-382B18.5, TBC1D26, RP11-343C2.7, PARP4P3, UBE2Q2P6, DEFB131A, SMIM2, SIGLEC6, RP5-937E21.8, LA16C-306E5.2, AC007228.8, CTD-2313N18.7, RP11-506K19.1, RP11-192I24.1, CAPN3, GOLGA8M, RP11-303G3.6, ADGRG3, RP11-433C9.3, GS1-259H13.13, RP11-1221G12.2,
OR6E1P, IGKJ1, ZCCHC18, RP11-586K12.13, CTXN2, AC004381.8, TRDC, KDM8, NOL12, RP11-536C10.20, RP11-23J9.6, RAB40AL, DEFB109B, RP11-551L14.8, OR8T1P, RP11-182J1.14, AC093063.2, ENDOU, CCL27, RP11-605P22.1, BMS1P21, RNF166, CSPG4P5, ANKFN1, FAM238A,
ARSLP1, DEFB109D, RP11-727A23.1, RP11-481L19.3, RP11-369J21.13, CTD-2285G11.1, RP13-228J13.10, MT1A, CLDN34, IMPA1P1, SPNS1, FAM187B2P, RP11-212P7.1, BCRP7, BPIFB9P, NLRP3P1, GS1-600G8.4, AC005779.2, MRPL35P3, ZNF705A, RP11-157L3.6, ANKRD62P1, BMS1P7, RP11-402G3.3, RBMY2BP,
TSSK1B, KLF17P2, ULK4P2, LDC1P, IDSP1, RP11-343C2.9, CTD-2649C14.1, REP15, PGA5, RPL23AP51, SMURF2P1, ZBTB45P1, KRT8P50, IL21, AL365273.1, C5orf67, HSFY2, AC090774.2, RP11-141C7.5, OVCA2, TMEM247, ENPP7P7, RP11-407P15.1, RP11-402G3.5, ESRRAP2,
RP11-536C10.12, RP4-809F18.1, GOLGA8O, RP11-508N22.9, RP11-727A23.8, RP11-474N8.9, RPL13P6, CCDC33, RP11-403I13.4, RP11-193F5.4, AP005242.1, TRGV1, CHRFAM7A, RP11-885B4.2, TCAF2P1, RP11-346J10.2, ANTXRLP1, TEX21P, ABCB1, CSPG4P13, FAM74A3, ACOT6, TCP10L, OR7E101P, UBE2Q2P11,
ENPP7P1, SPTLC1P1, CYP4A26P, RP13-210D15.4, RP11-342A23.1, SPDYE18, RP11-100G15.10, TSSK2, RP11-404P21.9, PTCHD3P1, NME2P1, RP11-98L5.5, PKD1L3, TMEM102, RFPL1, GS1-124K5.8, LILRA4, RP11-214K3.25, WHR1B, ACKR5, RP11-756A22.7, HOXA6, MTTP, ADAD2, PPP1R2P4,
RPS4XP16, GS1-114I9.3, CSPG4P11, AC114737.3, RP11-236F9.2, CYP4F24P, TRGV5, KRT18P12, PTMAP3, PPP2R2D, OR5BT1P, ATXN3L, MIPEPP3, ENPP7P3, PCBP2P1, UBE2L4, RP1-37E16.12, RP11-505K9.4, ZNF205, IDI2, HCG27, MRPL42P4, PIK3R6, OR2A1, FAM90A2P,
RP11-69H7.2, RP11-741G21.1, OR7E12P, HLA-J, PTP4A1P6, EDC4, SULT1A3, RP11-106M3.2, GPR79P, FBP2, INHCAP, KIZ, C3orf85, ZBTB32, DFFBP1, UPK1A, FAM187A, PRSS51, LGALS17A, PGBD4P3, AC009120.3, MDP1, ZNF705EP, CTD-2104P17.1, ORAI3,
CTD-2666L21.1, AP000347.4, RP11-73B2.6, CTB-161M19.2, ANKRD18CP, LGALS9DP, OR9K1P, MGAM2, BMS1P3, OR5E1P, DASS-23B5.1, OR5AH1P, DRICH1, CDRT15, FGF10, AC016582.2, MOXD2P, FAM86HP, ATE1OSP, UGT2A3, DEF8, AGAP13P, SYNJ2BP-COX16, RP13-210D15.9, CCDC175
